Organism: Homo sapiens
Source: Enrichr library GO Cellular Component 2026
Set type: genes annotated to a Gene Ontology cellular component
Resource: http://www.geneontology.org/

Genes (9):
ACTN1, ACTN2, ACTN3, ACTN4, CAPN2, F2RL1, MSN, RAB25, VAMP7

Set: Pseudopodium (GO:0031143)
